Organism: Homo sapiens
Source: ChEA3 tissue library, circulatory
Content: genes co-expressed with the factor in samples of this tissue

Co-expressed genes (300):
SH2D4A ANKRD13A B4GALT4 SPIN3 ENOX1 SNAI2 RP11-65B7.2 CCDC80 PRRX1 LIMA1 PRR16 NPR3 SLC39A6 LRRC17 FAP FST HEPH FKBP9 TTC8 ADH5 DPP4 AC098614.2 RAD23B OLFML3 LURAP1L
ADAMTS3 STS DDR2 PDGFRA ALDH1L2 HDDC2 FGF7 FGF2 DIPK1A BICC1 IL1R1 LPAR1 JRKL ADD3 FRMPD4 C1S KCND2 CMKLR2 EPHA5 SLC25A43 SHOX2 CCDC136 CFAP300 ADORA2BP1 AP4E1
BMI1 COL1A2 RAB23 TIMM8AP1 CRABP2 BBOF1 SYNC RP11-397J20.1 LHX9 LACC1 DNAI3 NUDT12 MAP9 ARL1 RP11-266K4.1 ZKSCAN8P1 IFT57 CCDC89 AGA URI1 RPS23P3 CD68 ZMAT4 GOLGA5 NR3C1
NEK7 MYO1B LAMC1 SLC35B3 FAM218A TSEN15 DNAJC25 APPL2 DEPDC7 ANKRD31 C22orf46P IGFBP6 EN1 OSR1 MOXD1 ARNT2 SCG5 SNX24 FAS TBX15 SPOCK3 CALU NGF GREM2 PTGFR
CEMIP ALDH9A1 DENND2B PCOLCE UGGT2 CALD1 IL7 NDFIP2 TPBG LARP6 MEIS3 SERPING1 MAP6 GPR176 CA12 PKDCC SLC66A3 COL6A1 OSMR ECM1 CFH OPN1SW CLMP XPOT PTER
COL6A2 UMAD1 PAPPA2 HSD11B1 RTL3 CREB3L1 GREM1 CPA5 LMO4 FBN1 CLDN12 COL3A1 SGCE WNT2 CTSK RAB31 PDE1A VDR DCAF6 CD248 PTX3 TSHZ3 UST SEMA3C LGALS3BP
PIGK NPTN SCFD1 PAMR1 YAP1 B3GNT9 PCDHGA12 MAP4K3 HIF1A DNAJC1 RTL9 SLIT3 DARS1 RNLS LRRC15 CFB ITGBL1 POPDC3 JKAMP L3HYPDH SCG2 SLC13A3 DEPTOR FAIM2 TMEM117
RP11-3B12.4 KYAT3 HSPB6 TVP23B DORIP1 AMMECR1 FAM3C NT5C1B SOCS5 BAG2 MDFIC PARP3 CFAP43 TMEM254 MAGEF1 GAS1 GLIPR1 SVEP1 MXRA8 SAR1A REXO2 TICAM2 COPZ2 SMIM14 TUSC3
PENK GPC6 ACOX2 HHIPL2 ANKRA2 UBXN8 ARHGAP20 VASN CORO2B CPS1 EHBP1 C10orf90 AZI2 EDA2R LGR4 GARS1 FSTL1 CTBS SERPINF1 KIFAP3 HPD PRRC1 OSBPL8 PTGIS STC1
ELOVL3 EPS8 RP11-27I1.4 DTWD1 GSC TGFBI SSX2IP WIPI1 HFE MYH15 MACROH2A2 C1orf198 AKT2 COL1A1 NDEL1 BACE1 SLC1A1 TBC1D23 ZKSCAN7 AC016577.1 MAP3K7 CPZ PABPC5 UGP2 GLT8D2
NRBF2 PRKCA DCT SATB2 SLC22A15 TRIM61 TAFA5 LMAN1 C1R C14orf132 RMDN1 GOPC VGLL3 COL5A2 RPGRIP1L NT5C2 PID1 TMEM198 COL6A3 BMERB1 PPIEL ARRDC4 C20orf141 ALDH3B1 ERLEC1
FBLN2 ADGRF4 TRIQK TXNRD3 THY1 GIP PCYOX1 ADAM12 LNP1 ARFGAP3 ADAMTS2 PRKG1 ISLR FYRD1 SEMA3E SOD3 UGCG KCNK2 SGPP1 PROS1 P4HA1 CTSO CLIP4 HLCS HEG1

Transcription factor: MSX2 (msh homeobox 2)
